UDP-xylose transmembrane transporter activity
Caenorhabditis elegans, Gene Ontology annotations

Enables the transfer of UDP-xylose from one side of a membrane to the other. UDP-xylose is a substance composed of xylose in glycosidic linkage with uridine diphosphate.

Identifier: GO:0005464
Parent terms: is a pyrimidine nucleotide-sugar transmembrane transporter activity
Aspect: molecular function
Evidence codes: IBA biological aspect of ancestor

Genes annotated directly (2):
- nstp-1 (UAA transporter): enables, IBA
- nstp-2 (UDP-xylose and UDP-N-acetylglucosamine transporter): enables, IBA
